Organism: Homo sapiens
Source: Enrichr library Rummagene transcription factors
Set type: gene sets mined from supplementary tables of open-access papers
Resource: https://rummagene.com/

Genes (12):
OTX2, HOXB3, HOXA7, HOXA13, EOMES, HOXC6, HOXC8, HOXC9, HOXB9, FOXG1, HOXA5, HOXB5

Set: PMC8140076-41467 2021 23294 MOESM3 ESM.xlsx-Trunk Vs Brain-HOXA3 HOXA3
Study: PMC8140076
